KMS20
Homo sapiens, Harmonizome dataset CCLE Cell Line Gene Mutation Profiles

cell line derived from haematopoietic_and_lymphoid_tissue (Cancer Cell Line Encyclopedia)

Set type: cell line
Association: gene-cell line associations by mutation of gene in cell line
Measurement: gene mutation by hybrid capture sequencing

Genes (105):
- AAK1 (AP2 associated kinase 1)
- ABCA3 (ATP binding cassette subfamily A member 3)
- ADAM28 (ADAM metallopeptidase domain 28)
- AFF3 (ALF transcription elongation factor 3)
- AKAP12 (A-kinase anchoring protein 12)
- ALS2 (alsin Rho guanine nucleotide exchange factor ALS2)
- AR (androgen receptor)
- ARFGEF1 (ARF guanine nucleotide exchange factor 1)
- ARHGAP26 (Rho GTPase activating protein 26)
- ARHGEF10 (Rho guanine nucleotide exchange factor 10)
- ASPH (aspartate beta-hydroxylase)
- AURKC (aurora kinase C)
- BCR (BCR activator of RhoGEF and GTPase)
- CACNB2 (calcium voltage-gated channel auxiliary subunit beta 2)
- CAMK2A (calcium/calmodulin dependent protein kinase II alpha)
- CASP4 (caspase 4)
- CDH2 (cadherin 2)
- CDK11B (cyclin dependent kinase 11B)
- CDKN2D (cyclin dependent kinase inhibitor 2D)
- CEP43 (centrosomal protein 43)
- CHRNA5 (cholinergic receptor nicotinic alpha 5 subunit)
- CLK1 (CDC like kinase 1)
- CLTCL1 (clathrin heavy chain like 1)
- CSK (C-terminal Src kinase)
- CXCL9 (C-X-C motif chemokine ligand 9)
- DDR2 (discoidin domain receptor tyrosine kinase 2)
- DNAH8 (dynein axonemal heavy chain 8)
- EGF (epidermal growth factor)
- EIF4A1 (eukaryotic translation initiation factor 4A1)
- EPHA6 (EPH receptor A6)
- EPHB6 (EPH receptor B6)
- ERC1 (ELKS/RAB6-interacting/CAST family member 1)
- ERCC2 (ERCC excision repair 2, TFIIH core complex helicase subunit)
- ETV1 (ETS variant transcription factor 1)
- FGFR4 (fibroblast growth factor receptor 4)
- FLI1 (Fli-1 proto-oncogene, ETS transcription factor)
- FN1 (fibronectin 1)
- GAB1 (GRB2 associated binding protein 1)
- GHR (growth hormone receptor)
- GRIA3 (glutamate ionotropic receptor AMPA type subunit 3)
- GRK7 (G protein-coupled receptor kinase 7)
- GUCY2C (guanylate cyclase 2C)
- HBD (hemoglobin subunit delta)
- HIF1A (hypoxia inducible factor 1 subunit alpha)
- HNF1A (HNF1 homeobox A)
- HNRNPH1 (heterogeneous nuclear ribonucleoprotein H1)
- ILK (integrin linked kinase)
- ITGB4 (integrin subunit beta 4)
- ITPR2 (inositol 1,4,5-trisphosphate receptor type 2)
- KAT6B (lysine acetyltransferase 6B)
- KRAS (KRas proto-oncogene, GTPase)
- LATS2 (large tumor suppressor kinase 2)
- LRP1B (LDL receptor related protein 1B)
- LRP2 (LDL receptor related protein 2)
- MAML3 (mastermind like transcriptional coactivator 3)
- MAP2K1 (mitogen-activated protein kinase kinase 1)
- MAP3K1 (mitogen-activated protein kinase kinase kinase 1)
- MAP3K14 (mitogen-activated protein kinase kinase kinase 14)
- MAPK14 (mitogen-activated protein kinase 14)
- MSH6 (mutS homolog 6)
- MTUS2 (microtubule associated scaffold protein 2)
- MYLK (myosin light chain kinase)
- NCAM1 (neural cell adhesion molecule 1)
- NEK3 (NIMA related kinase 3)
- NFIA (nuclear factor I A)
- NPAP1 (nuclear pore associated protein 1)
- NPR1 (natriuretic peptide receptor 1)
- NPRL2 (NPR2 like, GATOR1 complex subunit)
- NR1H2 (nuclear receptor subfamily 1 group H member 2)
- NUP153 (nucleoporin 153)
- NUP214 (nucleoporin 214)
- PAX3 (paired box 3)
- PDE4DIP (phosphodiesterase 4D interacting protein)
- PEAK1 (pseudopodium enriched atypical kinase 1)
- PIGU (phosphatidylinositol glycan anchor biosynthesis class U)
- PIK3C2A (phosphatidylinositol-4-phosphate 3-kinase catalytic subunit type 2 alpha)
- PIK3C2G (phosphatidylinositol-4-phosphate 3-kinase catalytic subunit type 2 gamma)
- PIP5K1B (phosphatidylinositol-4-phosphate 5-kinase type 1 beta)
- PMS1 (PMS1 homolog 1, mismatch repair system component)
- PRKCI (protein kinase C iota)
- PRKDC (protein kinase, DNA-activated, catalytic subunit)
- PSMA4 (proteasome 20S subunit alpha 4)
- PTPN11 (protein tyrosine phosphatase non-receptor type 11)
- RAD51 (RAD51 recombinase)
- RECQL4 (RecQ like helicase 4)
- RPS6KA5 (ribosomal protein S6 kinase A5)
- SGK2 (serum/glucocorticoid regulated kinase 2)
- SS18L1 (SS18L1 subunit of BAF chromatin remodeling complex)
- STARD3 (StAR related lipid transfer domain containing 3)
- STAT5A (signal transducer and activator of transcription 5A)
- STK31 (serine/threonine kinase 31)
- TAF15 (TATA-box binding protein associated factor 15)
- TEC (tec protein tyrosine kinase)
- TP53 (tumor protein p53)
- TP63 (tumor protein p63)
- TRPM8 (transient receptor potential cation channel subfamily M member 8)
- TRPS1 (transcriptional repressor GATA binding 1)
- TSC1 (TSC complex subunit 1)
- TTN (titin)
- UBE3B (ubiquitin protein ligase E3B)
- UNC13C (unc-13 homolog C)
- VEGFC (vascular endothelial growth factor C)
- VRK1 (VRK serine/threonine kinase 1)
- WRN (WRN RecQ like helicase)
- ZNF608 (zinc finger protein 608)
